# amelogenesis

Organism: Rattus norvegicus
Source: Gene Ontology annotations
Aspect: biological process
Evidence codes: IBA biological aspect of ancestor; IDA direct assay; IEA electronic annotation; IEP expression pattern; ISO sequence orthology

The process whose specific outcome is the formation of tooth enamel, occurring in two stages: secretory stage and maturation stage.

Genes annotated directly (8):
- Enam (enamelin): acts upstream of or within, ISO | involved in, IBA
- Klk5 (kallikrein related-peptidase 5): involved in, IBA
- Mmp20 (matrix metallopeptidase 20): acts upstream of or within, ISO | involved in, IBA
- Itgb6 (integrin subunit beta 6): acts upstream of or within, ISO | involved in, IEA
- Atf2 (activating transcription factor 2): involved in, IDA PMID:15218628
- Slc4a2 (solute carrier family 4 member 2): involved in, ISO
- Csf3r (colony stimulating factor 3 receptor): involved in, IEP PMID:10206335
- Klk4 (kallikrein-related peptidase 4): acts upstream of or within, ISO | involved in, IEA; ISO

Genes annotated directly: involved in, IEA; ISO (5):
Cftr, Relt, Amelx, Slc24a4, Ascl5

Genes annotated directly: acts upstream of or within, ISO (6):
- Adgrf2 (adhesion G protein-coupled receptor F2)
- Amtn (amelotin)
- Dspp (dentin sialophosphoprotein)
- Perp (p53 apoptosis effector related to PMP22)
- Rogdi (rogdi atypical leucine zipper)
- Wdr72 (WD repeat domain 72)

Further genes annotated to more specific terms (9):
Cnnm4, Fam20a, Fam20c, Foxo1, Msx2, Nectin1, Ppara, Stim1, Tbx1

Identifier: GO:0097186
Synonyms: enamel development
Parent terms: is a odontogenesis of dentin-containing tooth; is a anatomical structure formation involved in morphogenesis
Child terms with annotated genes: enamel mineralization (17)
